# NONHSAG023766

Organism: Homo sapiens
Source: miEAA, NPInter mature

microRNAs (7):
- hsa-miR-452-3p
- hsa-miR-4676-3p
- hsa-miR-324-3p
- hsa-miR-382-5p
- hsa-miR-892c-3p
- hsa-miR-29a-5p
- hsa-miR-29b-2-5p
